Disease: neuronal ceroid lipofuscinosis 11
Species: Danio rerio
Database: Alliance of Genome Resources disease annotations
Description: A neuronal ceroid lipofuscinosis that is characterized by autosomal recessive inheritance with rapidly progressive visual loss due to retinal dystrophy, seizures, cerebellar ataxia, and cerebellar atrophy and has material basis in homozygous mutation in the GRN gene on chromosome 17q.
Identifier: DOID:0110732
Synonyms: CLN11
Parent terms: is a autosomal recessive disease; is a neuronal ceroid lipofuscinosis
Evidence codes: IEA electronic annotation

Associated genes (2):
- grnb (granulin b): implicated via orthology, IEA based on GRN (Hsa)
- grna (granulin a): implicated via orthology, IEA based on GRN (Hsa)
